KLHL17 (Homo sapiens): relations recorded in curated interaction databases

KLHL17 interacts with ACTC1 (HPRD) [PMID 12063253]; ATXN1 (IntAct) [PMID 32814053]; CUL3 (IntAct/BioGRID) [PMID 21145461, 35563538]; DCN (IntAct/BioGRID) [PMID 26186194, 28514442, 33961781]; FBXL17 (IntAct/BioGRID) [PMID 30190310, 33961781]; HARS2 (BioGRID) [PMID 33961781]; KLHL12 (IntAct) [PMID 30190310]; KLHL2 (IntAct/BioGRID) [PMID 28514442, 30190310, 33961781]; KLHL3 (BioGRID) [PMID 33961781]; PDZK1 (BioGRID) [PMID 28514442, 33961781]; PDZK1P1 (IntAct) [PMID 28514442]; PRKN (IntAct) [PMID 32814053]; RABGGTA (BioGRID) [PMID 33961781]; RHOA (BioGRID) [PMID 33961781]; TARDBP (IntAct) [PMID 32814053]; TKFC (BioGRID) [PMID 33961781]; TOP3B (BioGRID) [PMID 35748872]; TSPAN5 (BioGRID) [PMID 33961781]; VHL (IntAct) [PMID 32814053].
KLHL17 is in a complex with CUL3 (IntAct) [PMID 14681455, 17062563, 24959344, 29249570, 35580799]; RBX1 (IntAct) [PMID 14681455, 17062563, 24959344, 29249570, 35580799].